Organism: Homo sapiens
Source: ChEA3 tissue library, innate immunity
Content: genes co-expressed with the factor in samples of this tissue

Co-expressed genes (300):
ARHGAP21, FNBP1L, AKT3, RUFY3, ANKRD50, PAFAH1B1, FBXO11, GSK3B, SCAMP1, STOX2, KIF1B, KIF3A, ZNF354C, KAZN, TTC3, CASK, SCRN1, CTNND2, KIF21A, TMEFF1, TMEM178B, PEG3, QKI, GAB1, AFDN,
MBOAT2, TRIM2, KIF5A, PFN2, PNMA1, IGSF3, SORBS1, CASD1, PPP1R9A, KIF5C, PPFIA2, MAP2, MAGI3, GPM6B, TCAF1, MAP6, CEP290, TMEM47, SOX11, ADGRB3, SOX9, VANGL2, PNMA2, RP3-403A15.5, DYNC1H1,
KIAA1549L, ZIC1, RP11-382A20.3, GOLGA2P10, EGLN1, AP2B1, DCLK1, NBEA, B3GALNT1, KATNAL1, ROBO1, ANK2, DCX, MSL1, NOS1AP, GRIA3, SLC35F1, LRRC4C, RCN1, SDK1, PGAP1, KRAS, SPTBN1, WNK3, FIGN,
DPYSL3, DDAH1, GRIA4, ENAH, CACHD1, FAM171B, CXADR, MYEF2, MAP9, LRP4, TRIM9, PAX3, MAGI1, CSRNP3, ZMYND11, MAPK10, MYH10, CDH2, PAM, APP, ABI2, ZIC3, ZNF711, WNT3, ASXL3,
ROBO2, PCDHB10, ZNF608, RUNX1T1, RBFOX2, PRKCI, MAP1B, POU3F4, SGCB, AKAP6, USP47, SMARCA1, DPP10, POU3F2, PTPRD, CNN3, DACH1, MTURN, TNIK, FZD3, FAT3, SEMA6A, AGAP1, KIFAP3, CACNA2D1,
NEO1, PAK3, SYT11, NR3C2, SLAIN1, PTPN21, PCDHGB7, RFX3, CNTN1, PDE3A, NTRK2, CLCN3, PPP1R3C, MID1, FGF11, ID4, CHL1, NMNAT2, TMEM65, POU3F3, MN1, UNC5D, RAB3C, LRIG1, NOVA2,
DYNC1LI2, ADGRL3, FLRT3, NCKAP1, IRX2, NOL4, PARD3B, TUBB2B, TOX3, USP22, TJP1, CLVS2, DHX40, HTATSF1, CDC42BPA, DCLK2, KIF3C, KIAA0408, FIBIN, DZIP1, EPB41L4B, WASF3, SCHIP1, ARFGEF3, PDZRN3,
CRB2, WNT7A, TMEM132C, SOX4, PCDHB2, RCOR2, NEUROD6, EBF2, ST8SIA2, SOX1, LIFR, SCN3A, ELAVL2, LRCH2, SLC16A14, RAB6B, CRISPLD1, NFIA, ZNF536, LRRC7, JAM2, GRIA2, ADCY1, ERBB4, SEPTIN3,
ADGRL2, TENM3, GRIA1, ZNF606, FER, DLG5, GPR161, MEGF10, PGAP4, CADPS, SNAP91, TRPC1, ELMOD1, MPDZ, NRG3, DLG2, LRP2, GPRASP1, FEZ1, MAP4, RFX4, ENO2, FAM171A1, HABP4, ZNF25,
PCDHA6, PCDHGB6, AUTS2, KIAA1549, MPP2, PCNX4, ST8SIA1, DENND2A, THSD7A, ZNF334, VGLL3, YES1, MMP16, SOBP, CHST3, KIF1A, ZNF532, NOVA1, RABGAP1, SEPTIN11, BNIP3, NAP1L3, CCDC102B, ARHGEF25, EFNB2,
NINL, FHOD3, ZIC4, SPAST, CD24, NRCAM, FSTL5, IRX1, NDFIP1, STK39, BSN, TRIB2, NUDT11, SERTAD4, ABAT, MAP4K4, PRICKLE2, IGDCC4, ZIC2, CRMP1, SCN3B, ARMCX3, PHF21B, NAPB, TMEM35A,
ADCYAP1R1, C14orf132, TP53BP1, PAK5, RAB9B, PJA2, TENM1, NDRG4, TMEFF2, KIT, RSBN1, NREP, EFNB3, PCDH7, MORN4, BCL9, SERINC1, PCDH10, PJA1, NRXN1, DAB1, CADM3, PGM2L1, ATL1, PRKAB2

Transcription factor: ZFP28 (ZFP28 zinc finger protein)
